Organism: Homo sapiens
Source: Human Phenotype Ontology gene annotations

Genes with this phenotype in their diseases (1):
- PIGA (phosphatidylinositol glycan anchor biosynthesis class A): multiple congenital anomalies-hypotonia-seizures syndrome 2 (OMIM:300868, 1/1)

Further genes annotated to more specific terms (111):
ERCC4, MYOD1, PEX2, SPOP, LAS1L, SEC23A, LMBRD2, HDAC8, LBR, LZTR1, PEX19, FGFR2, PEX6, SLC25A24, KRAS, ABCC9, SHANK3, FHL1, PITX2, CITED2, NKX2-6, ANTXR1, HBA2, EDA, CTCF,
FBXO31, MAP2K1, PEX16, SKIC3, RPS6KA3, FLT4, HBA1, SOST, PTCH1, DRG1, AP1G1, RBMX, PRR12, PTH1R, OPHN1, BORCS8, PEX3, NEU1, SUZ12, PEX11B, PEX10, FBXL4, NKX2-5, FGFR1, TAF1,
WDR26, SOX11, RAB23, GRIA3, PIK3R1, PIK3CD, KCNJ8, MEGF8, BRAF, MASP1, ZSWIM6, ZIC1, POLR3A, MAP2K2, GATA6, GHR, FGFR3, SP7, JARID2, MAP3K7, TRAPPC9, TBX1, KDR, TWIST1, PHF8,
GDF1, FLNA, GPR101, KIF11, SIK3, GJA5, PEX5, PHF6, PEX14, CRELD1, ARX, JAG1, PEX12, PEX1, PDGFRB, PAK3, ZFPM2, KNSTRN, MED16, AMOTL1, PSMC3, UBE2A, PPP1R21, ESCO2, AIP,
CHD8, TOE1, GATA4, COL11A2, PEX26, FREM1, RBM10, PRMT7, TCF12, GATA5, PEX13

Phenotype: Abnormality of the supraorbital ridges
An anomaly of the supraorbital portion of the frontal bones.
Identifier: HP:0100538
Synonyms: Abnormality of the brow of the face
Parent terms: is a Abnormality of the periorbital region
Child terms with annotated genes: Prominent supraorbital ridges (52); Underdeveloped supraorbital ridges (61)
